PMC7518588-pone.0237802.s001.docx-0-KDR KDR
Homo sapiens, Enrichr library Rummagene kinases

Study: PMC7518588
Set type: gene sets mined from supplementary tables of open-access papers
Resource: https://rummagene.com/

Genes (32):
MSH6 MTAP MUTYH MSH3 MYCL MCL1 MKNK1 KRAS MITF BORCS8-MEF2B MYCLP1 MEN1 KEL KLHL6 MED12 MLH1 MEF2B KEAP1 MDM4 MAP3K1 MRE11 MET MDM2 MAP3K13 LYN
MERTK LTK MSH2 MST1R MAP2K4 MAPK1 MYCN
